Compound: homatropine
Species: Homo sapiens
Database: DrugCentral

Targets (5):
- CHRM1 (cholinergic receptor muscarinic 1): pKi 7.495; gpcr
- CHRM2 (cholinergic receptor muscarinic 2): pKi 7.125; gpcr
- CHRM3 (cholinergic receptor muscarinic 3): pKi 7.796; gpcr
- CHRM4 (cholinergic receptor muscarinic 4): pKi 7.854; gpcr
- CHRM5 (cholinergic receptor muscarinic 5): pKi 7.409; gpcr
